# GO0017154 semaphorin receptor activity

Organism: Homo sapiens
Source: miEAA, miRWalk GO mature

microRNAs (20):
hsa-miR-1-3p, hsa-miR-146a-3p, hsa-miR-181a-5p, hsa-miR-20a-5p, hsa-miR-10b-5p, hsa-miR-335-5p, hsa-miR-331-3p, hsa-miR-124-3p, hsa-miR-186-5p, hsa-miR-17-5p, hsa-miR-16-5p, hsa-miR-214-3p, hsa-miR-26b-5p, hsa-miR-125b-5p, hsa-miR-222-3p, hsa-miR-484, hsa-miR-92b-3p, hsa-let-7b-5p, hsa-miR-615-3p, hsa-miR-155-5p
